Organism: Nakaseomyces glabratus CBS 138
Source: Gene Ontology annotations
Aspect: biological process
Evidence codes: IDA direct assay; IEA electronic annotation; IMP mutant phenotype

Genes annotated directly (3):
- TRK1 (Trk1p): acts upstream of or within, IMP PMID:27058598
- CAGL0L07810g: acts upstream of or within, IEA
- CNH1: acts upstream of or within, IDA PMID:20942808

GO term: intracellular potassium ion homeostasis
A homeostatic process involved in the maintenance of a steady state level of potassium ions within a cell.
Identifier: GO:0030007
Synonyms: cellular potassium ion homeostasis
Parent terms: is a intracellular monoatomic cation homeostasis; is a potassium ion homeostasis
